Organism: Homo sapiens
Source: DISEASES (Jensen lab), knowledge channel; confidence from 1 to 5

Genes annotated directly (1):
- MECP2 (methyl-CpG binding protein 2): confidence 5, MedlinePlus

Further genes annotated to more specific terms (1):
- CDKL5 (cyclin dependent kinase like 5)

Term: Rett syndrome
A pervasive developmental disease that is characterized by normal early growth and development followed by a slowing of development, loss of purposeful use of the hands, distinctive hand movements, slowed brain and head growth, problems with walking, seizures, and intellectual disability.
Identifier: DOID:1206
Synonyms: autism, dementia, ataxia, and loss of purposeful hand use; autism, dementia, ataxia, loss of purposeful hand use syndrome; cerebroatrophic hyperammonemia; cerebroatrophic hyperammonemias; Rett's disorder; Rett's syndrome
Parent terms: is a pervasive developmental disorder; is a syndrome; is a X-Linked Intellectual Developmental Disorders
Child terms with annotated genes: developmental and epileptic encephalopathy 2 (1)
